# Pseudobulbar affect

Organism: Homo sapiens
Source: Human Phenotype Ontology gene annotations

Pseudobulbar affect (PBA) is characterized by uncontrolled crying or laughing which may be disproportionate or inappropriate to the social context. Thus, there is a disparity between the patient's emotional expression and his or her emotional experience.

Genes with this phenotype in their diseases (3):
- ALS2 (alsin Rho guanine nucleotide exchange factor ALS2): amyotrophic lateral sclerosis type 2, juvenile (OMIM:205100); Infantile-onset ascending hereditary spastic paralysis (ORPHA:293168, frequent); juvenile primary lateral sclerosis (OMIM:606353); 1 more
- ERLIN2 (ER lipid raft associated 2): Juvenile primary lateral sclerosis (ORPHA:247604, very frequent)
- PUS3 (pseudouridine synthase 3): Severe growth deficiency-strabismus-extensive dermal melanocytosis-intellectual disability syndrome (ORPHA:488627, occasional)

Identifier: HP:0002193
Synonyms: Pseudobulbar behavioral symptoms; Pseudobulbar behavioural symptoms
Parent terms: is a Atypical behavior; is a Pseudobulbar signs
